# ovarian follicle development

Organism: Rattus norvegicus
Source: Gene Ontology annotations
Aspect: biological process
Evidence codes: IBA biological aspect of ancestor; IDA direct assay; IEA electronic annotation; IEP expression pattern; IMP mutant phenotype; ISO sequence orthology; ISS sequence or structural similarity

The process whose specific outcome is the progression of the ovarian follicle over time, from its formation to the mature structure.

Genes annotated directly (36):
- Bax (BCL2 associated X, apoptosis regulator): acts upstream of or within, ISO | involved in, IEP PMID:17570453; IEA
- Kitlg (KIT ligand): involved in, IDA PMID:15062541
- Mmp19 (matrix metallopeptidase 19): involved in, IEP PMID:15286033
- Fshb (follicle stimulating hormone subunit beta): acts upstream of or within, ISO | involved in, IBA
- Myc (MYC proto-oncogene, bHLH transcription factor): involved in, IEP PMID:9071960
- Lhcgr (luteinizing hormone/choriogonadotropin receptor): acts upstream of or within, ISO | involved in, IBA
- Icam1 (intercellular adhesion molecule 1): involved in, IEP PMID:20591976
- Bmp4 (bone morphogenetic protein 4): involved in, IMP PMID:12801979
- Mmp14 (matrix metallopeptidase 14): involved in, IEP PMID:15617683
- Ahr (aryl hydrocarbon receptor): involved in, IMP PMID:20466593
- Ncoa6 (nuclear receptor coactivator 6): involved in, IEP PMID:12374465
- Bcl2l1 (Bcl2-like 1): acts upstream of or within, ISO | involved in, IMP PMID:17989359; IEA
- Esr2 (estrogen receptor 2): acts upstream of or within, ISO | involved in, IEP PMID:17971845
- Foxl2 (forkhead box L2): acts upstream of or within, ISO | involved in, ISO
- Smad4 (SMAD family member 4): acts upstream of or within, ISO | involved in, IEP PMID:15698987; IEA
- Eif2b4 (eukaryotic translation initiation factor 2B subunit delta): involved in, ISS; ISO
- Fgf7 (fibroblast growth factor 7): involved in, IMP PMID:16000551
- Adcyap1 (adenylate cyclase activating polypeptide 1): involved in, IDA PMID:20138961
- Mmp2 (matrix metallopeptidase 2): involved in, IDA PMID:15617683
- Ctnna1 (catenin alpha 1): involved in, IEP PMID:10864803
- Hnrnpk (heterogeneous nuclear ribonucleoprotein K): involved in, IMP PMID:21190960
- Fmr1 (fragile X messenger ribonucleoprotein 1): involved in, IEP PMID:23401597
- Angpt1 (angiopoietin 1): involved in, IMP PMID:17989359
- Ccnd2 (cyclin D2): involved in, IEP PMID:17971845
- Eif2b2 (eukaryotic translation initiation factor 2B subunit beta): involved in, ISS; ISO
- Capn5 (calpain 5): involved in, IEP PMID:19415717
- Nppc (natriuretic peptide C): involved in, IEA; ISO
- Phb1 (prohibitin 1): involved in, IEP PMID:15028627
- Ermp1 (endoplasmic reticulum metallopeptidase 1): involved in, IMP PMID:17267443
- Lhb (luteinizing hormone subunit beta): involved in, IBA
- Akap8 (A-kinase anchoring protein 8): involved in, IEA; ISO
- Acvr1c (activin A receptor type 1C): involved in, IEP PMID:16709598
- Inha (inhibin subunit alpha): involved in, IMP PMID:18243599
- Amh (anti-Mullerian hormone): involved in, IEA; ISO
- Sod1 (superoxide dismutase 1): acts upstream of or within, ISO | involved in, ISS
- Bcl2 (BCL2, apoptosis regulator): acts upstream of or within, ISO | involved in, IEP PMID:17570453; IEA

Genes annotated directly: acts upstream of or within, ISO (22):
Atm, Bcas2, Dmc1, Dmrta1, Fance, Fancf, Fancg, Foxc1, Fshr, Immp2l, Kdr, Lfng, Msh4, Nobox, Pcyt1b, Sohlh1, Spo11, Taf4, Ube3a, Vegfa, Vgf, Zfx

Genes annotated directly: involved in, ISS; IEA; ISO (4):
- Cebpb (CCAAT/enhancer binding protein beta)
- Eif2b5 (eukaryotic translation initiation factor 2B subunit epsilon)
- Inhba (inhibin subunit beta A)
- Zfp830 (zinc finger protein 830)

Genes annotated directly: involved in, ISO (5):
Kit, Cyp19a1, Npr2, Lsm14b, Adrm1

Further genes annotated to more specific terms (21):
Grk2, Cenpi, Gas2, Bmp15, Tnfaip6, Ccne1, Arrb1, Gdf9, Slit2, Foxo3, Ereg, Chat, Esr1, Arrb2, Ptx3, Gpr149, Bmpr1b, Nr5a2, Myh9, Fancb, Sohlh2

Identifier: GO:0001541
Parent terms: is a animal gross anatomical part developmental process; part of female gonad development
Child terms with annotated genes: initiation of primordial ovarian follicle growth (3); primary ovarian follicle growth (3); preantral ovarian follicle growth (3); antral ovarian follicle growth (14); follicle-stimulating hormone signaling pathway (9)
